Set: TTC709
Species: Homo sapiens
Database: Harmonizome dataset DepMap CRISPR Gene Dependency
Description: Atypical Teratoid/Rhabdoid Tumor cell line (Cancer Dependency Map)
Link: https://depmap.org/portal/cell_line/ACH-000597
Set type: cell line
Association: gene-cell line associations by sensitivity of cell line to gene knockdown
Measurement: relative cell proliferation

Genes (1088):
EPHA7, RIC3, HERC6, RGS8, ZNRF2, FGF20, ODF4, ZFHX4, ZNF596, PDE3A, CLDN12, ZDHHC15, NUDT16, JAM3, CST3, LHCGR, CABLES2, LHFPL6, VGLL4, IRS4, SLC25A4, GLUD1, KAT2B, KCTD12, SEC24B,
PIN1, CLCNKA, TEKTIP1, HDLBP, SH3YL1, UBTD2, FGFR2, SEMA4C, RHOBTB2, AUNIP, PLEKHG4B, ZDHHC22, THAP6, MKX, SFXN4, IRAK1BP1, GGCT, PYGL, USP13, PAOX, IGFBP3, FBXL16, DNASE1, LRRC4, PURG,
CDK5RAP2, ISOC2, DUSP8, ATN1, YPEL4, NSMF, MB, SUN3, RBFOX2, MOCOS, ARSA, POFUT1, NECAP1, SAMD15, SLC27A5, PLIN3, C1RL, CXXC4, COA8, TMEM181, MSRB2, CACNA1E, GLYCTK, CSNK2A2, NME4,
ZBTB45, OR1I1, USP53, P4HTM, ALKBH7, GALNTL5, HRH3, DYNLT1, LMO1, DRC4, GON7, CHAMP1, ZBTB40, PBXIP1, CXCL12, ARHGEF26, TGFB1, TSLIG3C, ATOH7, HSD11B1L, F7, ZNF346, RNF19B, EMD, HIPK3,
CDCA7, VSIG10L, NET1, GPR27, RGMA, ZIC5, APOBEC3D, ARHGDIG, SPEF1, MAML1, MAML2, ATE1, QDPR, LRP2BP, SNORC, NBEA, LORICRIN, MBD1, SACK1E, EIF2AK3, L3MBTL2, PCDHGC3, SLC25A34, MPZL1, GPR135,
RAX, NUP210, NAA16, CLDN25, LRRC66, MANBA, AKAP8, BAD, PAQR3, KIAA1328, SLC25A18, CAPN1, TRIM52, MIOX, ROPN1L, TUBA1A, TXNL1, CDS1, SIGLEC9, TNNC2, KLK8, OSBPL5, MTSS2, EMX1, ETHE1,
OR5A2, ANKRD16, HERC5, MRTFA, CTDSP2, ZC3HAV1, MAN1A2, IZUMO4, CCDC167, TMEM238, FOXL1, INA, CLEC3B, PNMA1, HLCS, ASB6, PAXX, H3C2, PPP1R27, HPX, KCNS3, ID4, HABP2, FLOT1, ADAMTSL4,
SLIT2, CCNJL, JOSD1, RSPH6A, ZNF484, P2RX1, TMEM245, SCT, MRFAP1L1, PDCD4, SMURF1, MOBP, SLC9A7, HMHB1, P2RY13, ACAP3, IDH3B, METTL21A, TEX22, NXNL2, THYN1, NPY, KCTD15, EN2, RGS21,
SZT2, NPL, FGF11, CCDC71L, CACNB4, NOL3, LRWD1, DUSP12, GLI1, CATSPERG, PSME2, IGFBPL1, BTBD17, LIN28A, POTEE, SOX15, TMEM204, ANKS1B, PAIP2B, IL9R, PPIF, ZDHHC2, RBMXL2, GSX1, CAPN11,
CDKN2B, ZNF449, VEGFD, STK3, LURAP1, THTPA, BOLA1, CATSPERD, CLDN18, ZZEF1, RRH, IRX3, HSD17B3, C2CD4A, EPS8L1, ZNF551, EYA3, ULBP2, IL17D, DBP, PTGER2, PDZRN4, IGFLR1, OPN4, ZNF579,
SULT4A1, FRG2B, ZNF696, CELF2, ANKRD1, DEPTOR, LRRCC1, EGR4, GAS1, NAV1, CREB3, PAFAH2, SOWAHB, AGO1, TMEM106A, PTPRB, C16orf95, ZDHHC7, TFAP2E, C4orf51, CD27, PODXL2, TMEM223, PGBD2, CRMP1,
INPP5J, SIGLEC7, FBXO31, SDR39U1, STAMBPL1, CHURC1, UQCC6, PARD6G, SPATA33, AEBP2, BCDIN3D, POLL, KRT12, SIGLEC10, DUSP28, NABP2, KLK4, THEM6, LRFN4, FOXF2, DPP10, ABTB2, KRTAP1-1, CPNE6, POU1F1,
SLC37A1, CCDC121, CARNS1, NRM, ANXA2R, NTF3, DUSP15, NKX1-2, CCNL2, DVL1, MTDH, PTH1R, GJB4, SLC35F6, C4orf36, SKI, ZNF768, LRRC73, C11orf42, GPR157, CD37, PTPRG, PHLPP1, NSG1, ROPN1,
ARRDC1, EEF1AKMT2, FGR, DUSP16, ATRX, NCOA3, PRMT2, CDH2, ATP8A1, DIABLO, H4C1, HOATZ, RAB32, RASA3, SMIM1, UBXN2B, PHF6, NME3, ISM2, CABP7, PTF1A, ZCCHC4, CMBL, CHMP1B, SLURP1,
PGBD1, KCNK13, GPR132, RMC1, ANHX, PLEKHG6, XG, ACOXL, CFAP43, TAF15, CBY2, ACAA1, MPND, AP4E1, CAPS, SPOPL, TMEM97, FREM3, GAREM2, BNIP5, SSR1, FAM110C, DLX6, UGT1A8, CCDC9,
REX1BD, ADAM33, ZYG11A, CTSA, C10orf90, REPS1, DCST2, KRT20, MOAP1, H2AZ2, SH3D19, TMEM130, FUZ, WDR76, FAT1, KCNMB3, OPRD1, DLX5, HHIP, CLIP1, UBE2O, DLG3, TCEA1, CRISPLD1, VSIG1,
RNF181, CACNB1, B3GNT6, EEF1AKMT3, SEL1L3, FBXL2, EEF1A2, UGCG, PALM3, DRC2, HM13, MEAK7, MAGEA12, MZF1, MYG1, NHSL3, QRICH1, CNRIP1, PHLDA2, PTGES2, TAX1BP1, RIPPLY2, DNAL1, STAG1, PGBDF,
STAR, DRD5, PRR7, AGPAT2, PIAS2, RAB29, DACH2, SPOCK3, STX2, MUC6, INSYN2A, ARV1, EHMT1, CMTM3, GCH1, CNOT10, P3H1, SFRP2, ZIC4, FAM174B, OPN1LW, FAM76B, PDZRN3, RAPGEF2, SLC14A1,
ZNF543, CSKMT, RHBDL1, SLC22A2, TMIE, ABCC10, STT3B, INPP5E, BRCC3, SLC9D1, C21orf58, TTN, KRTAP19-5, MRFAP1, TRIOBP, TLR3, RC3H2, ENO3, PTPRU, GIPR, SRGAP3, JADE3, CIMIP4, ALKAL1, CYP27B1,
DDX4, OR13H1, FOXO4, MICOS13, FGF6, FTHL17, ITM2B, TSPAN13, CFAP300, RASGEF1A, TMEM140, HBQ1, WNK3, PGLYRP1, PLXNA1, SECISBP2L, DESI1, WASL, GALNT12, NKX2-3, NEUROG3, CHKB, DUSP13B, GNL1, PROSER2,
C3orf80, MAP7D1, NFKBID, USP22, KRT19, ABCD4, KAT6B, FAM78B, RNF212, PKNOX2, SSH2, RASGEF1C, CLDND1, ACSS1, GID4, CCK, PI4K2A, DKK3, B3GALT2, RPE65, MAP3K20, DMP1, CUL9, MYCBPAP, PTPN21,
HSPA6, SQOR, CP, HOOK1, SOSTDC1, SOX2, DIPK1B, CYP4V2, AIG1, GPC1, SHISA2, TEX36, LMNTD2, CCDC184, FBXW5, CLTB, ZNF692, PIAS1, AP3B2, NPPC, MMP25, TEX13B, DNAJC30, ZNF500, HBZ,
KLHL25, GSG1, CDH15, KCNA7, LGALSL, ACTRT3, KLHL17, NCOA1, ARGFX, ADPRM, LAMB2, RNF34, GARIN4, NALCN, SHROOM3, PPM1G, HBEGF, DTNBP1, TSPAN31, FYRD1, IGF2BP2, ANKRD55, NDUFA7, HSD17B7, TBC1D22A,
HPCAL4, C16orf86, RAP2A, ADAMTS18, FAM181B, GK5, SIL1, SCO2, LIN7A, RHBDF1, RNFT1, HCST, GLB1L2, DPP8, KCNS1, REST, LSP1, TBC1D10B, DSTYK, SDHAF1, BET1L, DNASE1L1, ALKBH3, TRMT61B, GLA,
MYOM1, SFRP5, MSRB3, CALHM5, MMP17, MICU2, CLDN11, CRACR2A, ATP8A2, UBE2E3, GRIK3, HES7, RBM34, NANOS1, RELL1, SPOCD1, AREL1, PROS1, ARPC5, ANGPTL8, TRIM5, GCDH, OR6N2, ARIH2, TAOK3,
ZNF628, C19orf84, SNX22, TEAD2, TSFM, TRIM47, SDF2L1, RBKS, OR2J2, IQCF2, GRIN3B, HTR7, ZACN, NINJ2, PTH2, SORBS1, MYNN, PTPN3, MBOAT1, TYW2, CCL1, SLC75A1, TMEM14C, HMCES, TNIK,
CALML6, ARHGEF5, RFX4, EFHD2, ANKRD37, MARCHF9, FHIP1A, MUC1, PDE11A, RNF151, FBLN2, TNNC1, SHISAL2B, SLC35D2, WIF1, TMBIM6, SIDT2, SLC6A12, ABCC2, OR52B2, TBX21, KIAA0586, PRX, ESAM, VKORC1L1,
OR1J2, FAM153A, MEGF6, CATSPER3, PLEKHG1, TSTD1, ADAMTS6, GLDN, EIF4EBP3, SOX10, ALDH9A1, RALGAPA2, HOXC10, SGPP2, PANX3, PGAM5, DFFB, RSPH9, MTURN, RFXAP, TMED8, XTBD1, PGLS, SIRT3, NOCT,
PAQR9, GNG13, TBC1D1, MTMR2, KDM3A, CCND3, PHGDH, CD1D, C2orf42, SDC2, ZFAND5, CKAP2L, CHRNG, EPB41L3, POFUT4, VEGFA, OTOG, TNNI2, PELI3, MC1R, HMGXB4, RABAC1, NDUFS3, TENM3, CRACR2B,
ELOA, RNF138, TIMMDC1, PRR23A, TCEANC, PRKACA, CCDC74A, CCSAP, RNF11, HECTD3, KATNAL1, CAVIN2, KIRREL2, TACC2, FLYWCH1, WASHC2C, ANGPT1, PNPO, LHX3, ENDOD1, PEF1, ADAMTS15, IDE, PRIMPOL, BICDL1,
ANKRD10, DGCR6, DHX58, SPAG4, TANGO2, TRPM4, ATP5IF1, TRIM61, NR2F1, FBXW8, STUM, CIPC, DTX4, ZNF212, UQCR11, CXCL17, SHISA3, IP6K1, EPC2, ELAC1, FLNB, CEP164, CPT1C, CHST2, PPIB,
H1-4, FAAP20, CCT8L2, CD302, BARX1, AKTIP, AVL9, SSTR4, NRIP3, GSTA4, HAP1, CRYBA2, RGR, DYNC2H1, ADAMTS8, CTXN1, RAP2C, FBXO2, OGA, COMMD8, CFAP90, CAMK2G, CACNB3, PAWR, APOB,
RASL11B, EVC, COX18, LONRF1, HS3ST2, IFT80, VCPKMT, ERICH4, DDIT3, FOXO1, SNN, ACR, TLCD1, SHOX2, RANBP3, RIT1, FAR2, C21orf91, CHD7, NRSN2, AGFG2, WNT5B, CIZ1, LRRC14B, TPBGL,
HEXIM2, SLC32A1, BMP4, C3, FOXC1, GSK3A, TNFRSF6B, RIMKLA, DTWD2, GOLGA6B, SLC47A1, KLK2, UQCC1, SLC51A, UQCC3, KMO, RASL10A, SLC25A22, LCMT2, AP3S2, MSLN, ACBD3, ERC1, LCN6, PCDH8,
SNX3, NUMB, G0S2, KIF13A, FGD1, CXCR5, POMC, LRRC26, UBQLN2, CAND2, PEBP4, CCM2, H4C2, TRAPPC10, TMEM179B, GP1BA, APOLD1, ZMYM5, TRIM68, OS9, TMEM256, GPR171, H1-5, RAD51AP2, BTG3,
PFN3, PARP10, BEND7, ZNF467, GBX2, LIN7B, G6PC3, GAP43, ESX1, METTL26, TADA1, FOXE1, GJC1, WDR89, GRINA, KHDRBS1, GMFB, ACD, IL21, ASF1A, SMARCD1, LTN1, MT1X, HIF1AN, EED,
SFXN5, CMTM4, IL18BP, DNAAF2, PRPSAP1, DHRS13, MUC12, NUDT16L1, PTDSS1, MARVELD3, CA12, FAF1, S100P, XKRX, CLIC4, AGO3, TDP2, TMEM242, LDHD, TAF4B, PKP3, WNT3A, CNPY1, KIF16B, MUC20,
RAB11FIP3, CTNNA1, FBXW4, PI16, PPP1R14C, KIAA1143, DMRT1, S100A4, IQSEC2, CYTH2, CACUL1, USP24, RASA4, CTBP2, DNAAF5, LPCAT3, PPP1R37, USP6, H2AC25, XYLT2, ZMYND8, PROCA1, KCTD17, CYB561D1, KCNG4,
SP5, PAFAH1B2, FNDC3A, KLK11, DCUN1D2, PARD3B, LYRM7, INHBE, ITIH3, GLTP, ECHDC2, SYDE1, GGCX, HNRNPR, RBPMS, TBC1D12, KANK1, SCARB1, SLC66A1, LEPROTL1, HELLS, MYO1F, CTAGE9, MIPEP, SAYSD1,
CRLF1, USP20, PDIA4, FKBP7, PAQR7, LGALS3BP, ANP32E, SDS, C17orf58, SLC35F1, LRATD2, B3GNT1, FNDC10, PTGDS, SELENOW, EIF4EBP1, CACNA1G, PPM1D, TLCD5, CSPP1, TSPAN33, FKBP1A, MRGPRX2, FBXO36, NOTUM,
LRRC10B, KCNJ9, LYPD5, MICB, HLA-DOA, RPUSD2, PDE6B, RUNX2, MMP23B, MGAT2, HSPG2, DENND4B, FNIP2, CNTNAP3, TESK1, CBX5, H4C7, GNA15, CNNM3, C1orf105, CHRAC1, PPP1R3E, FXYD4, AKIP1, EIF3L,
ZNF397, SLC25A10, ZBTB22, GLDC, HTR2C, SLCO4A1, MCHR1, PSPH, RELL2, MFSD11, PRDM6, FA2H, PTPRT, PMP22, TEDC2, ZNF621, RAI1, NTMT2, MOK, TPRG1, PROX2, FGF23, GULP1, TADA3, BARX2,
MRPS30, HRAS, HSD17B11, FAM161A, SPMIP6, TAF5L, ZNF510, ELL3, UCHL3, BLTP3A, LEFTY2, ACBD4, LRATD1, TMEM278, SBK1, APOC1, MYO5B, GLRX3, DHX57, APEH, DCAF5, YAP1, H2AC8, H1-8, BLOC1S5,
UNC5D, NAF1, ERAL1, DYRK4, KCTD11, OPALIN, CCDC71, IWS1, HNRNPA0, R3HDM1, SMIM15, TMSB10, CLDN1
